microRNA set: actin filament reorganization (GO:0090527)
Species: Mus musculus
Database: miEAA, GO Annotations indirect mature

microRNAs (12):
mmu-miR-466f-3p, mmu-miR-337-3p, mmu-miR-467f, mmu-miR-669f-3p, mmu-miR-681, mmu-miR-1950, mmu-miR-3074-5p, mmu-miR-3089-5p, mmu-miR-874-3p, mmu-miR-568, mmu-miR-136-5p, mmu-miR-1195
